actin filament depolymerization
Nakaseomyces glabratus CBS 138, Gene Ontology annotations

Disassembly of actin filaments by the removal of actin monomers from a filament.

Identifier: GO:0030042
Synonyms: actin depolymerization
Parent terms: is a actin polymerization or depolymerization; is a protein depolymerization
Aspect: biological process
Evidence codes: IEA electronic annotation

Genes annotated directly (1):
- COF1 (cofilin): acts upstream of or within, IEA
